GO term: glycoprotein 6-alpha-L-fucosyltransferase activity
Species: Canis lupus familiaris
Database: Gene Ontology annotations
Description: Catalysis of the reaction: N(4)-{N-acetyl-beta-D-glucosaminyl-(1->2)-alpha-D-mannosyl-(1->3)-[N-acetyl-beta-D-glucosaminyl-(1->2)-alpha-D-mannosyl-(1->6)]-beta-D-mannosyl-(1->4)-N-acetyl-beta-D-glucosaminyl-(1->4)-N-acetyl-beta-D-glucosaminyl}-L-asparagine + GDP-L-fucose = N(4)-{N-acetyl-beta-D-glucosaminyl-(1->2)-alpha-D-mannosyl-(1->3)-[N-acetyl-beta-D-glucosaminyl-(1->2)-alpha-D-mannosyl-(1->6)]-beta-D-mannosyl-(1->4)-N-acetyl-beta-D-glucosaminyl-(1->4)-[alpha-L-fucosyl-(1->6)]-N-acetyl-beta-D-glucosaminyl}asparagine + GDP + H+.
Identifier: GO:0008424
Parent terms: is a alpha-(1->6)-fucosyltransferase activity; is a catalytic activity, acting on a glycoprotein
Aspect: molecular function
Evidence codes: IEA electronic annotation; ISS sequence or structural similarity

Genes annotated directly (1):
- FUT8 (fucosyltransferase 8): enables, IEA; ISS
